GOCC_SNRNA_ACTIVATING_PROTEIN_COMPLEX
Mus musculus, MSigDB 2026.2.Mm, GO cellular component

snRNA-activating protein complex

Exact source: GO:0019185

Members (5):
- Snapc1 (small nuclear RNA activating complex, polypeptide 1)
- Snapc3 (small nuclear RNA activating complex, polypeptide 3)
- Snapc4 (small nuclear RNA activating complex, polypeptide 4)
- Snapc5 (small nuclear RNA activating complex, polypeptide 5)
- Snapc2 (small nuclear RNA activating complex, polypeptide 2)
